Epidermal Growth Factor Receptor Signaling Pathway (GO:0007173)
Homo sapiens, Enrichr library GO Biological Process 2026

Set type: genes annotated to a Gene Ontology biological process
Resource: http://www.geneontology.org/

Genes (53):
ABL1, ABL2, ADAM17, ADRA2A, ADRA2B, ADRA2C, AKT1, AREG, BCAR1, BCAR3, BRAF, BTC, CRIPTO, CTNNB1, DGKQ, EFEMP1, EGF, EGFR, EPGN, ERBB2, ERBB3, ERBB4, EREG, GAB1, GAREM1,
GRB2, GRB7, HBEGF, HDAC6, IQGAP1, KIF16B, MAPK1, MAPK3, NCK2, PDPK1, PIGR, PIK3C2A, PIK3CA, PLCE1, PLCG1, PTK2, PTK2B, PTPN11, REPS2, SACK1A, SHC1, SHC3, SLC30A10, SOS1, SOX9,
SRC, TGFA, VIL1
